Organism: Bos taurus
Source: Gene Ontology annotations
Aspect: biological process
Evidence codes: ISS sequence or structural similarity

Genes annotated directly (1):
- VIL1 (villin 1): involved in, ISS

Further genes annotated to more specific terms (20):
- WHAMM
- DNAI3 (dynein axonemal intermediate chain 3)
- GMFG (glia maturation factor gamma)
- WASF1 (WASP family member 1)
- PICK1 (protein interacting with PRKCA 1)
- ARFIP1 (ADP ribosylation factor interacting protein 1)
- NCKAP1 (NCK associated protein 1)
- CARMIL3 (capping protein regulator and myosin 1 linker 3)
- WASF2 (WASP family member 2)
- GSN (gelsolin)
- ARPIN
- CYFIP1 (cytoplasmic FMR1 interacting protein 1)
- CORO1A (coronin 1A)
- ARF1 (ADP ribosylation factor 1)
- SCIN (scinderin)
- CORO1B (coronin 1B)
- WASF3 (WASP family member 3)
- AP1AR (adaptor related protein complex 1 associated regulatory protein)
- ARFIP2 (ADP ribosylation factor interacting protein 2)
- GMFB (glia maturation factor beta)

GO term: regulation of actin nucleation
Any process that modulates the frequency, rate or extent of actin nucleation, the initial step in the formation of an actin filament in which actin monomers combine to form a new filament.
Identifier: GO:0051125
Parent terms: is a regulation of actin filament organization
Regulates: regulates actin nucleation
Child terms with annotated genes: regulation of Arp2/3 complex-mediated actin nucleation (15); negative regulation of actin nucleation (7); positive regulation of actin nucleation (8)
